Human rhinovirus B6 2C (P2-C)
Homo sapiens, Enrichr library Virus-Host PPI P-HIPSTer 2020

Set type: human proteins that interact, or are predicted to interact, with a virus or viral protein
Resource: http://phipster.org/

Genes (26):
STAT3, YWHAG, UBC, YWHAZ, TERF2, YWHAH, YWHAQ, GRB2, SFN, SRC, TERF1, FN1, YWHAE, TK1, YWHAB, STAT1, TAP2, BRCA1, PSMC4, SPG7, ATAD3A, PAICS, VCP, KATNAL2, YME1L1,
ATM
